# Jamaican vomiting sickness

Organism: Homo sapiens
Source: Enrichr library Rare Diseases AutoRIF ARCHS4 Predictions
Set type: genes associated with a disease
Resource: https://amp.pharm.mssm.edu/geneshot/

Genes (200):
EPB41L1, CAMK2B, FAIM2, SLC25A23, ZBTB4, ADGRB2, PSD, APLP1, TNK2, SPTBN4, NDFIP1, CEND1, PPP2R5B, DIRAS2, FAM168A, VAMP2, CA11, NDRG2, IQSEC1, NPTXR, SCAMP5, KNDC1, CIC, WBP2, NYAP1,
GNB1, GABRD, APBB1, NCDN, GABBR1, RIMS3, NGEF, KCNAB2, VSNL1, LENG8, CALM1, KCNA2, SKI, CLIP3, PRRT2, RUNDC3A, SEPTIN5, KCNJ4, HCN2, ABCA2, SNAP25, RPH3A, GAS7, SPOCK2, MCF2L,
FAM131B, PPP1R12C, CACNA1I, LYNX1, FBXL16, CHD3, CADM3, SYNGR1, NDRG4, KCNC1, DNAJC5, DIRAS1, TEF, SBF1, KIF1A, THRA, TPPP, MTSS2, RAB3A, STXBP1, PLEKHM2, MAPK8IP1, PACS1, ADGRL1, RAB6B,
KCNT1, KCNQ2, PPFIA4, ABR, CAMKK2, SYP, KIAA0513, SPRYD3, NAPB, GIT1, PACSIN1, SYN1, CPLX1, ACAP3, RP5-1187M17.10, SV2B, RASGRF1, PRKAR1B, GRIN1, ITPKB, ATP1A3, SLC6A7, SYN2, CASKIN1, AGAP3,
KCTD2, DAB2IP, MAPK8IP3, MINK1, EVL, YWHAH, KIF5A, NISCH, IGSF8, PAQR6, DLG4, DNM1, ADD1, TUBB4A, DYNLL2, IQSEC3, SLC8A2, KCNC3, NRXN2, MAP7D1, CALM3, KCNH3, PPP3R1, AGAP2, USF2,
RAP1GAP, MLLT6, ATP2B2, CNTNAP1, MAP3K10, AK5, PIP5K1C, PPFIA3, PPP2R2C, RALGDS, SNCB, PI4KA, PPP1R9B, WDTC1, PDZD4, LGI3, TOM1L2, SNPH, STMN3, ATN1, B3GAT1, KLC2, SLC6A17, LMTK3, CHD5,
PRKACA, ADAM11, FAM163B, ARHGEF25, DGKZ, SCN1B, CRTC1, SGSM2, SYNGAP1, PHYHIP, SPTAN1, MAPRE3, SLC12A5, CLSTN3, CAMTA2, ITPK1, GDI1, BSN, KCNJ9, NCS1, PKD1, SLC22A17, ZER1, BRSK1, ATXN7L3,
IDS, MTURN, PNMA8B, DNAJB2, PLEKHB1, GNAO1, FBXO41, ASPNAT, MAPK8IP2, CPLX2, MAP1A, CAMK2A, HPCAL4, CLIP2, CABP1, TMEM151B, UNC13A, SUN2, BTBD2, SNAP91, SLC17A7, TOLLIP, NRGN, STX1B, CBX7
